Gene set: serous membrane
Species: Danio rerio
Database: FishEnrichr library Anatomy GeneRIF Predicted zscore
Set type: genes predicted for the term from their co-expression with genes already linked to it

Genes (35):
thpo myo1cb klf6a heg1 dusp6 jag1b spns2 ltbp3 ttpa cfl1l smad3a tp63 net1 trpv4 tgfb3 anxa4 cdh5 epas1b scarb2a col12a1a aqp8a.1 mmp2 klf2b lum jupa
notch1b angptl2b ar iqgap2 slc26a2 ccdc80 itgb1a cd2ap rbp4 myo1ea
